Organism: Mus musculus
Source: CellMarker 2.0
Tissue: Spleen
Condition: Colon Cancer

Marker genes (1):
- Rorgt: experiment (PMID 34912335)

Cell type: Double-negative T cell, Spleen, Colon Cancer
Papers: Conditional Deletion of Pdcd1 Identifies the Cell-Intrinsic Action of PD-1 on Functional CD8 T Cell Subsets for Antitumor Efficacy. Frontiers in immunology 2021 (PMID 34912335)
